C1orf112
Homo sapiens, miEAA, miRTarBase mature

microRNAs (4):
- hsa-miR-1296-5p
- hsa-miR-192-5p
- hsa-miR-193b-3p
- hsa-miR-215-5p
